gonad development (GO:0008406)
Caenorhabditis elegans, WormEnrichr library GO Biological Process 2018

Set type: genes annotated to a Gene Ontology biological process

Genes (66):
- bub-1 (Mitotic checkpoint serine/threonine-protein kinase bub-1)
- polg-1 (DNA-directed DNA polymerase)
- atp-2 (ATP synthase subunit beta, mitochondrial)
- gon-4 (GON-4-like protein)
- lin-9 (Protein lin-9)
- tra-2 (Sex-determining transformer protein 2)
- ani-2 (Anillin-like protein 2)
- hlh-2 (Helix-loop-helix protein hlh-2)
- mep-1 (MOG interacting and ectopic P-granules protein 1)
- sys-1 (Beta-catenin homolog sys-1)
- elf-1 (ETS domain-containing protein)
- gon-1 (A disintegrin and metalloproteinase with thrombospondin motifs gon-1;Peptidase M12B domain-containing protein)
- hmg-1.2 (High mobility group protein 1.2)
- ten-1 (EGF-like domain-containing protein;Teneurin-1;Tox-GHH domain-containing protein)
- hpl-1 (Chromobox protein homolog hpl-1)
- vrk-1 (Serine/threonine-protein kinase VRK1)
- phb-1 (Mitochondrial prohibitin complex protein 1)
- cye-1 (G1/S-specific cyclin-E)
- tra-1 (Sex-determining transformer protein 1)
- dpl-1 (Transcription factor dpl-1)
- rsp-6 (putative splicing factor, arginine/serine-rich 6)
- pkc-3 (Protein kinase C-like 3)
- riok-1 (Serine/threonine-protein kinase RIO1)
- par-6 (Partitioning defective protein 6)
- phb-2 (Mitochondrial prohibitin complex protein 2)
- cki-2 (Cyclin-dependent kinase inhibitor domain-containing protein)
- cog-1 (Homeobox domain-containing protein)
- nekl-3 (Serine/threonine-protein kinase nekl-3)
- swsn-1 (SANT domain-containing protein;SWI/SNF complex subunit SMARCC2;SWIRM-assoc_1 domain-containing protein)
- pro-1 (Pre-rRNA-processing protein pro-1)
- cacn-1 (Splicing factor Cactin)
- dre-1 (F-box domain-containing protein;F-box protein dre-1)
- lag-2 (Protein lag-2)
- mcm-4 (DNA replication licensing factor mcm-4)
- rsp-2 (putative splicing factor, arginine/serine-rich 2)
- atx-2 (Ataxin-2 homolog;Sm domain-containing protein)
- alg-1 (Protein argonaute-1)
- cdk-4 (Cyclin-dependent kinase 4 homolog)
- pfd-1 (putative prefoldin subunit 1)
- lin-5 (Spindle apparatus protein lin-5)
- rbd-1 (RRM domain-containing protein)
- lin-26 (Transcription factor lin-26)
- lin-53 (putative histone-binding protein lin-53)
- csn-5 (COP9 signalosome complex subunit 5)
- ani-1 (Anillin-like protein 1)
- blmp-1 (B lymphocyte-induced maturation protein 1 homolog)
- bar-1 (Beta-catenin/armadillo-related protein 1)
- smg-1 (Serine/threonine-protein kinase smg-1)
- smg-4 (UPF3 domain-containing protein)
- spd-1 (Protein regulator of cytokinesis 1)
- fkh-6 (Forkhead transcription factor fkh-6)
- hda-1 (Histone deacetylase 1)
- lin-17 (Frizzled-4)
- dig-1 (Mesocentin)
- lin-35 (Retinoblastoma-like protein homolog lin-35)
- gon-2 (LSDAT_euk domain-containing protein;Transient receptor potential channel)
- cyd-1 (G1/S-specific cyclin-D)
- nuo-1 (NADH dehydrogenase)
- ztf-16 (Zinc finger protein ztf-16)
- cki-1 (Cyclin-dependent kinase inhibitor 1)
- par-3 (PDZ domain-containing protein;Partitioning defective protein 3)
- xnp-1 (Transcriptional regulator ATRX homolog)
- lin-18 (Inactive tyrosine-protein kinase RYK)
- hpl-2 (Chromobox protein homolog hpl-2)
- ehn-3 (Zinc finger protein ehn-3)
- hop-1 (Presenilin hop-1)
